Gene set: PMC8020666-pnas.2015855118.sd09.xlsx-LPS 24 Baboon DRSG lowerRes-Ensemble Gene Id IRF6
Species: Homo sapiens
Database: Enrichr library Rummagene transcription factors
Study: PMC8020666
Set type: gene sets mined from supplementary tables of open-access papers
Resource: https://rummagene.com/

Genes (55):
- TMEM106A (transmembrane protein 106A)
- GCG (glucagon)
- PSMA6 (proteasome 20S subunit alpha 6)
- WIPI1 (WD repeat domain, phosphoinositide interacting 1)
- LIMK2 (LIM domain kinase 2)
- IGSF6 (immunoglobulin superfamily member 6)
- FLVCR2 (FLVCR choline and putative heme transporter 2)
- TNNI2 (troponin I2, fast skeletal type)
- BAZ1A (bromodomain adjacent to zinc finger domain 1A)
- IRF1 (interferon regulatory factor 1)
- NTAQ1 (N-terminal glutamine amidase 1)
- HTR7 (5-hydroxytryptamine receptor 7)
- MYADM (myeloid associated differentiation marker)
- RNF144B (ring finger protein 144B)
- TRIM36 (tripartite motif containing 36)
- GRAMD1A (GRAM domain containing 1A)
- CDC42EP2 (CDC42 effector protein 2)
- CXCR1 (C-X-C motif chemokine receptor 1)
- TTL (tubulin tyrosine ligase)
- B4GALT5 (beta-1,4-galactosyltransferase 5)
- SLC16A6 (solute carrier family 16 member 6)
- IRF5 (interferon regulatory factor 5)
- SOCS2 (suppressor of cytokine signaling 2)
- CASP1 (caspase 1)
- CLEC10A (C-type lectin domain containing 10A)
- RAP1GAP (RAP1 GTPase activating protein)
- SULF2 (sulfatase 2)
- SH3BP4 (SH3 domain binding protein 4)
- BATF (basic leucine zipper ATF-like transcription factor)
- TBL1Y (transducin beta like 1 Y-linked)
- ATP13A3 (ATPase 13A3)
- BEAN1 (brain expressed associated with NEDD4 1)
- H2AC4 (H2A clustered histone 4)
- CRISP3 (cysteine rich secretory protein 3)
- CCR3 (C-C motif chemokine receptor 3)
- CNTLN (centlein)
- ARSG (arylsulfatase G)
- EHF (ETS homologous factor)
- MT2A (metallothionein 2A)
- ANXA5 (annexin A5)
- POLA2 (DNA polymerase alpha 2, accessory subunit)
- RHOB (ras homolog family member B)
- TBL1X (transducin beta like 1 X-linked)
- PMEPA1 (prostate transmembrane protein, androgen induced 1)
- BST1 (bone marrow stromal cell antigen 1)
- ATF3 (activating transcription factor 3)
- ZYX (zyxin)
- SCPEP1 (serine carboxypeptidase 1)
- RAB37 (RAB37, member RAS oncogene family)
- MT1X (metallothionein 1X)
- SMPDL3A (sphingomyelin phosphodiesterase acid like 3A)
- H2AC8 (H2A clustered histone 8)
- STX11 (syntaxin 11)
- EHHADH (enoyl-CoA hydratase and 3-hydroxyacyl CoA dehydrogenase)
- PLCB2 (phospholipase C beta 2)
